# hindgut epithelium

Organism: Mus musculus
Source: Alliance of Genome Resources curated wild-type expression
Aspect: anatomical structure

Genes expressed here (57):
- Afp (alpha fetoprotein): (TS19, RNA in situ) PMID:11430694; (TS15, RNA in situ) PMID:11430694; 1 more
- Cd34 (CD34 antigen): (TS23, RNA in situ) PMID:21267068
- Cdh1 (cadherin 1): (TS18, immunohistochemistry) PMID:25968320; (TS20, immunohistochemistry) PMID:25968320; 1 more
- Cdkn1a (cyclin dependent kinase inhibitor 1A): (TS22, RNA in situ) PMID:9651526
- Cdx4 (caudal type homeobox 4): (TS15, RNA in situ) PMID:7902125
- Ceacam1 (CEA cell adhesion molecule 1): (TS23, immunohistochemistry) PMID:8896983
- Chga (chromogranin A): (TS26, immunohistochemistry) PMID:34348153
- Chrm3 (cholinergic receptor, muscarinic 3, cardiac): (TS21, immunohistochemistry) PMID:22077972
- Cthrc1 (collagen triple helix repeat containing 1): (TS15, RNA in situ) PMID:39478207
- Ctnnb1 (catenin beta 1): (TS21, immunohistochemistry) PMID:25968320
- Cyp11a1 (cytochrome P450, family 11, subfamily a, polypeptide 1): (TS22, RNA in situ) PMID:7476982; (TS22, immunohistochemistry) PMID:7476982
- Dlg1 (discs large MAGUK scaffold protein 1): (TS19, immunohistochemistry) PMID:17435047
- Etv5 (ets variant 5): (TS19, knock-in reporter) PMID:30923534
- Evx1 (even-skipped homeobox 1): (TS15, RNA in situ) PMID:7579515
- Evx2 (even-skipped homeobox 2): (TS15, RNA in situ) PMID:7579515
- Fgf8 (fibroblast growth factor 8): (TS15, RNA in situ) PMID:12588859
- Foxa1 (forkhead box A1): (TS17, RNA in situ) PMID:9415428
- Foxa2 (forkhead box A2): (TS17, RNA in situ) PMID:9415428
- Fut4 (fucosyltransferase 4): (TS15, immunohistochemistry) PMID:15042697
- Gata5 (GATA binding protein 5): (TS15, RNA in situ) PMID:9119112
- Gpa33 (glycoprotein A33 transmembrane): (TS22, immunohistochemistry) PMID:10960348; (TS22, immunohistochemistry) PMID:11044613
- Grb7 (growth factor receptor bound protein 7): (TS22, immunohistochemistry) PMID:39343875
- Hnf1b (HNF1 homeobox B): (TS16, knock-in reporter) PMID:10518496; (TS15, knock-in reporter) PMID:10518496
- Hnf4a (hepatic nuclear factor 4, alpha): (TS15, immunohistochemistry) PMID:16618389; (TS20, immunohistochemistry) PMID:18803630
- Hoxb7 (homeobox B7): (TS16, RNA in situ) PMID:1983116
- Hoxc8 (homeobox C8): (TS17, immunohistochemistry) PMID:9723177
- Hoxd13 (homeobox D13): (TS15, RNA in situ) PMID:7579515
- Hspg2 (perlecan (heparan sulfate proteoglycan 2)): (TS17, immunohistochemistry) PMID:12122449
- Ifitm1 (interferon induced transmembrane protein 1): (TS22, knock-in reporter) PMID:23115618
- Ihh (Indian hedgehog): (TS20, RNA in situ) PMID:7589793
- Itga6 (integrin alpha 6): (TS20, RNA in situ) PMID:8573717; (TS15, RNA in situ) PMID:8573717
- Kit (Kit proto-oncogene receptor tyrosine kinase): (TS20, RNA in situ) PMID:1699718; (TS15, RNA in situ) PMID:1713863
- Klf5 (Kruppel-like transcription factor 5): (TS15, RNA in situ) PMID:17576135; (TS18, RNA in situ) PMID:17576135
- Krt5 (keratin 5): (TS20, immunohistochemistry) PMID:23620512; (TS21, immunohistochemistry) PMID:23620512
- Krt8 (keratin 8): (TS21, immunohistochemistry) PMID:23620512; (TS20, immunohistochemistry) PMID:23620512; 1 more
- Lgr5 (leucine rich repeat containing G protein coupled receptor 5): (TS26, knock-in reporter) PMID:34348153; (TS24, knock-in reporter) PMID:34348153; 2 more
- Marcksl1 (MARCKS-like 1): (TS23, immunohistochemistry) PMID:34348153; (TS22, immunohistochemistry) PMID:34348153; 1 more
- Mdk (midkine): (TS23, immunohistochemistry) PMID:34348153; (TS26, immunohistochemistry) PMID:34348153; 1 more
- Muc2 (mucin 2): (TS26, immunohistochemistry) PMID:34348153
- Ndrg1 (N-myc downstream regulated gene 1): (TS22, RNA in situ) PMID:10581191
- Osr1 (odd-skipped related transcription factor 1): (TS15, knock-in reporter) PMID:16223478
- Prdm1 (PR domain containing 1, with ZNF domain): (TS16, immunohistochemistry) PMID:12204275; (TS18, immunohistochemistry) PMID:12204275
- Rbp4 (retinol binding protein 4, plasma): (TS15, RNA in situ) PMID:12663486; (TS19, RNA in situ) PMID:12663486; 1 more
- Rif1 (replication timing regulatory factor 1): (TS15, immunohistochemistry) PMID:15042697
- Shh (sonic hedgehog signaling molecule): (TS17, RNA in situ) PMID:20145239; (TS17, RNA in situ) PMID:9415428; 3 more
- Snrk (SNF related kinase): (TS19, RNA in situ) PMID:12234663
- Sox11 (SRY (sex determining region Y)-box 11): (TS15, RNA in situ) PMID:20596238
- Sox4 (SRY (sex determining region Y)-box 4): (TS15, RNA in situ) PMID:20596238
- Spred2 (sprouty-related EVH1 domain containing 2): (TS19, knock-in reporter) PMID:20882678
- Tfap2c (transcription factor AP-2, gamma): (TS20, RNA in situ) PMID:8808408; (TS19, RNA in situ) PMID:8808408
- Trp63 (transformation related protein 63): (TS20, immunohistochemistry) PMID:23620512; (TS22, immunohistochemistry) PMID:15371309
- Vasn (vasorin): (TS17, knock-in reporter) PMID:22426063
- Vcan (versican): (TS17, immunohistochemistry) PMID:12122449; (TS19, immunohistochemistry) PMID:12122449; 1 more
- Wnt11 (WNT family member 11): (TS22, RNA in situ) PMID:11429295
- Wnt5a (WNT family member 5A): (TS17, RNA in situ) PMID:9415428
- Zeb1 (zinc finger E-box binding homeobox 1): (TS15, knock-in reporter) PMID:16598713; (TS17, knock-in reporter) PMID:16598713
- Zfp750 (zinc finger protein 750): (TS23, RNA in situ) PMID:21267068

Further genes annotated to more specific terms (19):
Atp1b1, Lgals7, Pten, Hr, Fgfr2, Igf2r, Bmp2, Adh1, Ar, Stk11, Tff3, Ca12, Wnt4, Appl2, Dusp5, M6pr, Igsf8, Syt1, Fgfbp1

Identifier: EMAPA:16717
Parent terms: is a gut epithelium; part of hindgut; part of hindgut mucosa
Child terms with annotated genes: perineal body epithelium (2); rectum epithelium (23)
